# Cog3

Organism: Mus musculus
Source: miEAA, miRTarBase mature

microRNAs (5):
- mmu-miR-24-3p
- mmu-miR-425-5p
- mmu-miR-149-5p
- mmu-miR-344f-3p
- mmu-miR-340-5p
